colon (part 3 of 4)
Rattus norvegicus, TISSUES (Jensen lab), experiments channel; confidence from 1 to 5

The part of the large intestine that extends from the cecum to the rectum.

Identifier: BTO:0000269
Parent terms: part of large intestine; part of colorectum
Aspect: BrendaTissueOBO

Genes annotated directly: confidence 1, MIT, continued:
Gabbr1, Gabpb1, Gabpb2, Gadd45a, Gadd45b, Gadd45g, Gadd45gip1, Gak, Gal, Gal3st1, Galk1, Galk2, Galm, Galns, Galnt1, Galnt10, Galnt11, Galnt12, Galnt18, Galnt2, Galnt3, Galnt5, Galnt7, Galt, Gamt,
Ganab, Gap43, Gapvd1, Garre1, Gars1, Gart, Gas6, Gas7, Gast, Gata6, Gatad1, Gatad2a, Gatad2b, Gatb, Gatc, Gatd3a, Gba1, Gba2, Gbe1, Gbf1, Gbp2, Gbp5, Gbp7, Gca, Gcc1,
Gcc2, Gcdh, Gcfc2, Gcg, Gch1, Gchfr, Gclc, Gclm, Gcn1, Gcnt1, Gcnt2, Gcsam, Gcsh, Gda, Gdap2, Gde1, Gdpd2, Gdpd5, Gem, Gemin2, Gemin5, Gemin6, Gemin7, Gemin8, Get1,
Get3, Get4, Gfer, Gfi1, Gfm1, Gfm2, Gfod2, Gfpt2, Gfra2, Gfra3, Gga1, Gga2, Gga3, Ggact, Ggct, Ggcx, Ggh, Ggnbp2, Ggps1, Ggt1, Ggt6, Ggta1, Ghr, Ghrl, Gid4,
Gid8, Gigyf1, Gigyf2, Gimap1, Gimap4, Gimap5, Gimap6, Gimap7, Gimap8, Gimap9, Gin1, Ginm1, Gins1, Gins3, Gins4, Gipc1, Gipc2, Git2, Gja1, Gja4, Gjb1, Gjb2, Gjb3, Gjc1, Gk,
Gkap1, Gkn3, Gla, Glb1, Glb1l2, Glcci1, Glce, Gle1, Glg1, Glipr1, Glipr2, Glis2, Glmn, Glmp, Glod4, Glod5, Glrx2, Glrx3, Glrx5, Glt8d1, Gltp, Glyctk, Glyr1, Gmcl1, Gmeb1,
Gmeb2, Gmfb, Gmip, Gmnn, Gmppa, Gmppb, Gmpr, Gmpr2, Gmps, Gna11, Gna12, Gna13, Gnai3, Gnao1, Gnaq, Gnb5, Gng2, Gng5, Gng5-ps3, Gng8, Gngt2, Gnl1, Gnl2, Gnl3, Gnl3l,
Gnpat, Gnpda1, Gnpda2, Gnpnat1, Gnptab, Gnptg, Golga1, Golga2, Golga4, Golga5, Golga7, Golgb1, Golim4, Golm1, Golm2, Golph3, Golt1a, Gon4l, Gon7, Gopc, Gorab, Gorasp1, Gosr1, Gosr2, Got1,
Got2, Gpaa1, Gpalpp1, Gpam, Gpank1, Gpat3, Gpat4, Gpatch1, Gpatch11, Gpatch2, Gpatch2l, Gpatch4, Gpatch8, Gpbp1, Gpbp1l1, Gpc1, Gpc4, Gpd1l, Gpd2, Gphn, Gphra, Gpkow, Gpm6b, Gpn1, Gpn2,
Gpn3, Gpnmb, Gpr107, Gpr108, Gpr132, Gpr137, Gpr171, Gpr174, Gpr18, Gpr180, Gpr183, Gpr35, Gpr39, Gprasp1, Gprc5a, Gprc5c, Gps1, Gps2, Gpsm1, Gpsm2, Gpsm3, Gpt, Gpx7, Gpx8, Gramd1a,
Gramd2b, Gramd4, Grap, Grap2, Grb2, Grb7, Grem1, Grem2, Grhl2, Grhpr, Grifin, Grina, Gripap1, Grk2, Grk5, Grk6, Grn, Grp, Grpel1, Grpel2, Grsf1, Grwd1, Gsap, Gsdmd, Gsdme,
Gse1, Gsk3a, Gsk3b, Gskip, Gss, Gsta1, Gsta2, Gsta4, Gsta6, Gstk1, Gstm1, Gstm2, Gstm4, Gstt1, Gstt3, Gstz1, Gtf2a1, Gtf2b, Gtf2e1, Gtf2e2, Gtf2f1, Gtf2f2, Gtf2h1, Gtf2h2, Gtf2h3,
Gtf2h4, Gtf2h5, Gtf2i, Gtf3a, Gtf3c1, Gtf3c3, Gtf3c5, Gtf3c6, Gtpbp1, Gtpbp10, Gtpbp2, Gtpbp3, Gtpbp4, Gtpbp8, Gtse1, Guca2b, Gucd1, Gucy1a1, Gucy1b1, Gucy2c, Guf1, Guk1, Gusb, Gxylt1, Gyg1,
Gypc, Gys1, Gzf1, Gzma, Gzmbl3, H1f10, H1f4, H2ax, H2bc21, H3c1-2, H6pd, Habp2, Habp4, Hacd1, Hacd2, Hacd3, Hace1, Hacl2, Hadh, Hagh, Hand1, Hapstr1, Harbi1, Hars1, Hars2,
Haspin, Hat1, Haus3, Haus4, Haus5, Havcr1, Hax1, Hba-a1, Hbegf, Hbp1, Hbs1l, Hccs, Hck, Hcls1, Hcst, Hdac10, Hdac11, Hdac2, Hdac3, Hdac4, Hdac5, Hdac8, Hddc2, Hddc3, Hdgfl2,
Hdgfl3, Hdhd2, Hdhd3, Hdhd5, Hdip1, Heatr3, Heatr5a, Heatr5b, Heatr6, Hebp1, Hectd1, Hectd3, Hectd4, Heg1, Helb, Helq, Helz, Helz2, Hemk1, Hemk2, Hepacam2, Heph, Herc2, Herc3, Herpud1,
Herpud2, Hes1, Hes6, Hexa, Hexb, Hexd, Hexim1, Hgfac, Hgh1, Hgs, Hhex, Hibadh, Hibch, Hid1, Hif1a, Hif1an, Higd2a, Hikeshi, Hinfp, Hint3, Hip1, Hip1r, Hipk1, Hipk2, Hipk3,
Hirip3, Hist1h2bc, Hist2h4a, Hist3h2ba, Hivep1, Hivep2, Hjurp, Hk1, Hk2, Hltf, Hlx, Hm13, Hmbox1, Hmbs, Hmg20a, Hmg20b, Hmga1, Hmgcl, Hmgcr, Hmgcs1, Hmgn3, Hmgxb3, Hmgxb4, Hmox1, Hmox2,
Hnf1a, Hnf1b, Hnf4g, Hnmt, Hnrnpa0, Hnrnpc, Hnrnpdl, Hnrnph2, Hnrnpll, Hnrnpr, Hnrnpul1, Hnrnpul2, Homer3, Hook1, Hook2, Hopx, Hoxb3, Hoxb4, Hoxb5, Hoxb6, Hoxb7, Hoxb8, Hoxb9, Hoxd10, Hoxd9,
Hpcal1, Hpdl, Hpf1, Hps1, Hps3, Hps4, Hps6, Hpse, Hr, Hras, Hrc, Hrct1, Hs1bp3, Hs2st1, Hs3st1, Hs6st1, Hscb, Hsd11b1, Hsd17b12, Hsd17b13, Hsd17b2, Hsd17b4, Hsd17b6-2, Hsd17b7, Hsd17b8,
Hsd3b2, Hsd3b7, Hsdl1, Hsdl2, Hsf1, Hsf2, Hsh2d, Hspa14, Hspa2, Hspa4, Hspa9, Hspb1, Hspb6, Hspb7, Hspb8, Hspbap1, Hspbp1, Hsph1, Htatip2, Htatsf1, Htra1, Htra2, Htra3, Htt, Hus1,
Hvcn1, HVR01_RAT, Hyal1, Hyal2, Hyal3, Hyi, Hyls1, Hyou1, Iars1, Iars2, Iba57, Ibtk, Ica1, Icam1, Icam2, Ice1, Ice2, Icmt, Icos, Icoslg, Id2, Id3, Id4, Ide, Idh3a,
Idi1, Idnk, Ids, Idua, Ier3, Iffo1, Ifi27, Ifi27l2a, Ifi35, Ifi44, Ifi44l, Ifi47, Ifih1, Ifit1bl, Ifnar1, Ifnar2, Ifngr2, Ifrd1, Ifrd2, Ift122, Ift140, Ift20, Ift25, Ift27, Ift38,
Ift43, Ift46, Ift52, Ift54, Ift74, Ift80, Iftap, Igbp1, Igf1, Igf2bp2, Igf2r, Igfbp2, Igfbp4, Igfbp5, Igfbp6, Igfbp7, Ighmbp2, Igip, Igkv2-112l2, Igkv8-30l1, Igsf23, Igsf3, Igsf5, Igsf7, Igsf8,
Igsf9, Igtp, Ihh, Ik, Ikbip, Ikbkb, Ikbke, Ikzf1, Ikzf3, Ikzf5, Il10ra, Il10rb, Il11ra1, Il13ra1, Il15, Il16, Il17d, Il17ra, Il17rc, Il17re, Il18, Il18bp, Il18r1, Il1b, Il1r1,
Il1rap, Il1rl1, Il1rn, Il20ra, Il21r, Il22ra1, Il22ra2, Il27ra, Il2ra, Il2rb, Il33, Il34, Il3ra, Il4i1, Il4r, Il6r, Il6st, Il7, Ildr1, Ilf2, Ilf3, Ilk, Ilkap, Ilrun, Immp1l,
Immt, Imp3, Imp4, Impa1, Impa2, Impact, Impdh1, Inafm1, Inava, Incenp, Inf2, Ing1, Ing2, Ing3, Ing4, Ing5, Inip, Inmt, Ino80, Ino80c, Ino80e, Inpp1, Inpp5a, Inpp5d, Inpp5e,
Inpp5f, Inpp5j, Inppl1, Insig1, Insig2, Insr, Ints11, Ints12, Ints13, Ints14, Ints15, Ints2, Ints3, Ints4, Ints5, Ints6, Ints6l, Ints7, Ints8, Ints9, Ip6k1, Ip6k2, Ipmk, Ipo11, Ipo13,
Ipo4, Ipo5, Ipo7, Ipo9, Ipp, Ippk, Iqcc, Iqgap1, Iqgap2, Iqgap3, Irag1, Irag2, Irak2, Irak3, Irak4, Ireb2, Irf1, Irf2, Irf2bp1, Irf2bp2, Irf2bpl, Irf3, Irf5, Irf6, Irf7,
Irf9, Irgm, Irs2, Isca1, Isca2, Iscu, Isg20l2, Islr, Isoc2a, Isoc2b, Ist1, Isx, Isy1, Isyna1, Itfg1, Itfg2, Itga3, Itga4, Itga6, Itga7, Itgad, Itgae, Itgal, Itgav, Itgax,
Itgb1bp2, Itgb2, Itgb3, Itgb3bp, Itgb4, Itgb6, Itgb7, Itk, Itm2a, Itm2c, Itpa, Itpk1, Itpka, Itpkb, Itpkc, Itpr1, Itpr2, Itprid2, Itpripl1, Itsn1, Itsn2, Ivd, Ivns1abp, Iws1, Izumo1r,
Jade1, Jade2, Jag1, Jagn1, Jak1, Jak3, Jakmip1, Jam2, Jaml, Jarid2, Jdp2, Jkamp, Jmjd1c, Jmjd6, Jmjd7, Jmjd8, Josd1, Josd2, Jph2, Jpt2, Jrk, Jrkl, Jtb, Jun, Junb,
Jup, Kank1, Kank2, Kansl3, Kars1, Kat14, Kat2a, Kat6a, Kat6b, Kat7, Kat8, Katna1, Katnb1, Katnbl1, Katnip, Kbtbd11, Kbtbd2, Kbtbd4, Kcmf1, Kcnab2, Kcne3, Kcnh2, Kcnip1, Kcnj8, Kcnk1,
Kcnk5, Kcnmb1, Kcnn4, Kcnq1, Kctd10, Kctd13, Kctd14, Kctd15, Kctd17, Kctd18, Kctd2, Kctd20, Kctd3, Kctd6, Kctd9, Kdelr3, Kdm1a, Kdm1b, Kdm2a, Kdm2b, Kdm3a, Kdm3b, Kdm4a, Kdm4b, Kdm4c,
Kdm5a, Kdm6b, Kdm8, Kdsr, Keap1, Khdc4, Khdrbs1, Khdrbs3, Khk, Khnyn, Khsrp, Kiaa0040, Kiaa0232, Kiaa0319l, Kiaa0586, Kiaa0930, Kiaa1191, Kiaa1958, Kidins220, Kif12, Kif13a, Kif13b, Kif16b, Kif18a, Kif18b,
Kif1c, Kif20a, Kif20b, Kif21b, Kif22, Kif23, Kif2a, Kif2c, Kif3a, Kif3b, Kif4a, Kif5b, Kifap3, Kifbp, Kifc1, Kifc3, Kin, Kit, Kitlg, Klc1, Klc2, Klc4, Klf10, Klf13, Klf15,
Klf16, Klf2, Klf3, Klf6, Klf9, Klhdc10, Klhdc2, Klhdc3, Klhdc8a, Klhl12, Klhl18, Klhl2, Klhl20, Klhl21, Klhl22, Klhl23, Klhl24, Klhl36, Klhl5, Klhl6, Klhl7, Klhl8, Klhl9, Klk8, Kmo,
Kmt2a, Kmt2e, Kmt5a, Kmt5b, Kmt5c, Knop1, Knstrn, Kntc1, Kpna2, Kpna3, Kpna4, Kpna5, Kpna6, Kpnb1, Kptn, Krabd3, Kras, Krcc1, Krit1, Krr1, Krt7, Krtcap2, Ktn1, Kxd1, Kyat1,
Kyat3, Kynu, L3mbtl2, L3mbtl3, Lactb, Lactb2, Lag3, Lama3, Lama4, Lamb1, Lamb2, Lamb3, Lamc1, Lamc2, Lamp2, Lamtor1, Lamtor3, Lamtor5, Lancl1, Lancl2, Lap3, Laptm4b, Large2, Larp1, Larp1b,
Larp4b, Larp7, Lars1, Lars2, Las1l, Lat, Lat2, Lats1, Lax1, Lbh, Lck, Lclat1, Lcmt1, Lcmt2, Lcp2, Ldaf1, Ldah, Ldb1, Ldhb, Ldhd, Ldlr, Ldlrad4, Ldlrap1, Lef1, Lemd2,
Lemd3, Leng8, Leng9, Leo1, Leprot, Leprotl1, Letm1, Letmd1, Lfng, Lgals12, Lgals3bp, Lgals8, Lgalsl, Lgmn, Lgr4, Lhfpl2, Lhfpl6, Lhpp, Lias, Lig1, Lig4, Limd1, Lime1, Limk1, Limk2,
Lims1, Lims2, Lin37, Lin52, Lin54, Lin7c, Lipa, Lipe, Lipg, Liph, Litaf, Lix1l, Llgl1, Llgl2, Lman1, Lman2, Lman2l, Lmbrd1, Lmf1, Lmf2, Lmnb1, Lmnb2, Lmo2, Lmo4, Lmtk2,
Lnpk, Lnx1, Lnx2, LOC100359916, LOC100361180, LOC100365839, LOC100909797, LOC100911110, LOC100911361, LOC100911841, LOC102547287, LOC102554567, LOC102555086, LOC102555217, LOC102555377, LOC102555453, LOC102555453-2, LOC108348302, LOC257650, LOC679894, LOC680227, LOC684762-2, Lonp1, Lonp2, Loxl1,
Loxl2, Lpar1, Lpar5, Lpar6, Lpcat1, Lpcat3, Lpcat4, Lpgat1, Lpin1, Lpin2, Lpin3, Lpl, Lpo, Lpxn, Lratd1, Lratd2, Lrba, Lrch1, Lrch3, Lrch4, Lrfn4, Lrg1, Lrif1, Lrig1, Lrig2,
Lrig3, Lrp1, Lrp10, Lrp11, Lrp12, Lrp5, Lrp6, Lrpap1, Lrpprc, Lrrc1, Lrrc14, Lrrc19, Lrrc20, Lrrc26, Lrrc28, Lrrc31, Lrrc32, Lrrc40, Lrrc41, Lrrc42, Lrrc45, Lrrc47, Lrrc49, Lrrc57, Lrrc58,
Lrrc59, Lrrc66, Lrrc75a, Lrrc75b, Lrrc8a, Lrrc8b, Lrrc8c, Lrrc8d, Lrrcc1, Lrrfip1, Lrrfip2, Lrrk1, Lrrk2, Lrwd1, Lsamp, Lsg1, Lsm1, Lsm10, Lsm12, Lsm14a, Lsm2, Lsm3, Lsm4, Lsm6, Lsm7,
Lta4h, Ltap1, Ltbp1, Ltbp3, Ltbp4, Ltbr, Ltn1, Lto1, Ltv1, Luc7l1, Luc7l2, Luc7l3, Lum, Lurap1l, Luzp1, Lxn, Ly6m, Ly75, Ly86, Lyar, Lyl1, Lyn, Lypd3, Lypd8l2, Lypla1,
Lypla2, Lyplal1, Lyrm1, Lyrm2, Lyrm4, Lyrm7, Lyrm9, Lyset, Lysmd1, Lysmd2, Lysmd3, Lysmd4, Lyve1, Lzic, Lztfl1, Lztr1, Lzts2, Lzts3, M0R3X7_RAT, M0R4C5_RAT, M0R4X3_RAT, M0R581_RAT, M0R5A0_RAT, M0R665_RAT, M0R692_RAT,
M0R693_RAT, M0R6W5_RAT, M0R701_RAT, M0R789_RAT, M0R7Q2_RAT, M0R8A4_RAT, M0R8G3_RAT, M0R8J8_RAT, M0R921_RAT, M0R9G9_RAT, M0R9U2_RAT, M0RA79_RAT, M0RAR2_RAT, M0RAV0_RAT, M0RBP7_RAT, M0RCM6_RAT, M0RCU6_RAT, M0RD98_RAT, M0RDL2_RAT, M0RDP8_RAT, M0RDV6_RAT, M0RDZ7_RAT, M0RE02_RAT, Mab21l2, Mab21l4,
Macf1, Macir, Macrod1, Mad1l1, Mad2l1, Mad2l1bp, Mad2l2, Madcam1, Madd, Maea, Maf, Maf1, Mafb, Maff, Mafg, Mafk, Maged1, Maged2, Mageh1, Magi1, Magi3, Magohb, Maip1, Mak16, Malsu1,
Malt1, Mamdc2, Maml1, Man1a1, Man1a2, Man1b1, Man2a1, Man2a2, Man2b1, Man2c1, Manbal, Manea, Mansc1, Maoa, Maob, Map1b, Map1lc3a, Map1lc3b, Map1s, Map2k1, Map2k4, Map2k5, Map2k6, Map2k7, Map3k11,
Map3k12, Map3k14, Map3k20, Map3k21, Map3k4, Map3k5, Map3k9, Map4, Map4k1, Map4k2, Map4k3, Map4k4, Map4k5, Map7, Map7d1, Mapda, Mapk1, Mapk13, Mapk14, Mapk1ip1, Mapk1ip1l, Mapk6, Mapk8, Mapk8ip3, Mapk9,
Mapkap1, Mapkapk2, Mapkapk3, Mapkapk5, Mapre1, Mapre3, Marchf1, Marchf2, Marchf3, Marchf5, Marchf6, Marchf7, Marchf8, Marcks, Mark1, Mark2, Mark3, Mark4, Mars1, Marveld1, Marveld3, Mast3, Mat2b, Matn2, Matr3,
Mau2, Mavs, Mb21d2, Mbd1, Mbd3, Mbd4, Mbd6, Mbip, Mblac1, Mbnl1, Mbnl2, Mboat1, Mbp, Mbtd1, Mbtps1, Mbtps2, Mcam, Mcat, Mccc1, Mccc2, Mcee, Mcemp1, Mcf2l, Mcfd2, Mcm10,
Mcm2, Mcm3, Mcm3ap, Mcm4, Mcm5, Mcm6, Mcm7, Mcmbp, Mcoln1, Mcoln2, Mcpt10, Mcpt1l4, Mcrip1, Mcrip2, Mctp2, Mcts1, Mcu, Mcub, Mcur1, Mdc1, Mdk, Mdm2, Mdm4, Mdn1, Mdp1,
Me1, Me2, Meaf6, Meak7, Mecom, Mecr, Med1, Med10, Med11, Med12, Med13, Med13l, Med14, Med15, Med16, Med17, Med18, Med19, Med20, Med21, Med23, Med24, Med25, Med26, Med27,
Med28, Med29, Med30, Med31, Med4, Med6, Med7, Med8, Mef2a, Mef2b, Mef2c, Mef2d, Megf9, Meis1, Meis2, Meis3, Melk, Memo1, Men1, Mep1a, Mep1b, Mertk, Mesd, Metap1, Metap2,
Metrnl, Mettl1, Mettl14, Mettl16, Mettl17, Mettl18, Mettl22, Mettl23, Mettl25, Mettl25b, Mettl26, Mettl27, Mettl2a, Mettl3, Mettl5, Mettl8, Mettl9, Mex3c, Mfap1a, Mfap3, Mfap3l, Mfap5, Mff, Mfhas1, Mfn1,
Mfng, Mfsd1, Mfsd11, Mfsd12, Mfsd4b, Mfsd6, Mfsd8, Mga, Mgam, Mgat1, Mgat2, Mgat3, Mgat4a, Mgat4b, Mgll, Mgme1, Mgmt, Mgrn1, Mgst1, Mia2, Mib1, Mib2, Mical1, Mical2, Micall1,
Micall2, Micos13, Micu1, Micu2, Mid1ip1, Mideas, Midn, Mief1, Mief2, Mien1, Mier1, Mier2, Mier3, Mif4gd, Miga2, Milr1, Mims1, Mims2, Mindy1, Mindy3, Mink1, Minpp1, Mios, Mipep, Mis12,
Mis18a, Mis18bp1, Miso1, Misp3, Mitd1, Mix23, Mki67, Mkks, Mknk1, Mknk2, Mkrn1, Mkrn2, Mks1, Mlh1, Mlh3, Mlkl, Mllt1, Mllt10, Mllt11, Mllt3, Mlph, Mlst8, Mlx, Mlxip, Mlycd,
Mmaa, Mmab, Mmachc, Mmadhc, Mmd, Mme, Mmgt1, Mmp10, Mmp14, Mmp15, Mmp2, Mmp7, Mmrn1, Mms19, Mms22l, Mmut, Mnat1, Mnd1, Mnda, Mnt, Moap1, Mob1b, Mob2, Mob3a, Mob3b,
Mob3c, Mob4, Mocs1, Mocs3, Mon1a, Mon1b, Mon2, Morc2, Morc3, Morn2, Mospd2, Mospd3, Mov10, Mpc2, Mpdu1, Mpg, Mphosph10, Mphosph6, Mphosph8, Mphosph9, Mpi, Mplkip, Mpnd, Mpp7, Mppe1,
Mprip, Mpv17, Mpv17l2, Mpz, Mpzl1, Mpzl2, Mpzl3, Mre11, Mreg, Mrgprf, Mri1, Mrm1, Mrm2, Mrm3, Mroh1, Mrpl10, Mrpl11, Mrpl13, Mrpl14, Mrpl15, Mrpl16, Mrpl18, Mrpl19, Mrpl2, Mrpl20,
Mrpl21, Mrpl22, Mrpl24, Mrpl27, Mrpl28, Mrpl3, Mrpl32, Mrpl34, Mrpl35, Mrpl37, Mrpl38, Mrpl39, Mrpl4, Mrpl40, Mrpl41, Mrpl42, Mrpl43, Mrpl44, Mrpl45, Mrpl46, Mrpl47, Mrpl48, Mrpl49, Mrpl51, Mrpl52,
Mrpl55, Mrpl57, Mrpl58, Mrpl9, Mrps10, Mrps11, Mrps12, Mrps14, Mrps15, Mrps16, Mrps17, Mrps18a, Mrps18b, Mrps18c, Mrps2, Mrps22, Mrps23, Mrps24, Mrps25, Mrps26, Mrps27, Mrps28, Mrps30, Mrps31, Mrps33,
Mrps34, Mrps35, Mrps5, Mrps7, Mrps9, Mrrf, Mrs2, Mrtfa, Mrto4, Ms4a10, Ms4a12, Ms4a18, Ms4a4c, Ms4a6c, Ms4a7, Msantd2, Msantd4, Msh2, Msh3, Msh6, Msi2, Msl1, Msl2, Msl3, Msmo1,
Msra, Msrb2, Msrb3, Mss51, Mst1r, Msto1, mt-Nd4, Mt2, Mt3, Mta1, Mta2, Mta3, Mtap, Mtcp1, Mtdh, Mterf1, Mterf3, Mterf4, Mtf2, Mtfmt, Mtfp1, Mtfr1, Mtfr1l, Mtg1, Mthfd1,
Mthfd1l, Mthfd2, Mthfs, Mtif2, Mtif3, Mtm1, Mtmr1, Mtmr10, Mtmr11, Mtmr12, Mtmr14, Mtmr2, Mtmr3, Mtmr4, Mtmr6, Mtmr9, Mto1, Mtor, Mtpap, Mtpn, Mtres1, Mtrex, Mtrf1, Mtrf1l, Mtrr,
Mtss1, Mtss2, Mttp, Mtus1, Mtx1, Mtx2, Muc4, Mul1, Mus81, Mustn1, Mutyh, Mvb12a, Mvb12b, Mvd, Mvk, Mx1, Mxd1, Mxd4, Mxi1, Mxra7, Mxra8, Mybbp1a, Mybl1, Mybl2, Myc,
Mycbp, Mycbp2, Mycl, Myd88, Mydgf, Myef2, Myg1, Myl4, Mylip, Mynn, Myo10, Myo18a, Myo19, Myo1b, Myo1c, Myo1d, Myo1f, Myo5b, Myo5c, Myo6, Myo7b, Myo9b, Myof, Myorg, Myrf,
Myrfl, Myrip, Mysm1, Mzb1, Mzt1, Mzt2, N4bp1, N4bp2l2, Naa15, Naa16, Naa20, Naa25, Naa30, Naa35, Naa38, Naa40, Naa50, Naa60, Naaa, Nab1, Nab2, Nabp1, Nabp2, Nacc1, Nacc2,
Nadsyn1, Nae1, Naf1, Naga, Nagk, Naglu, Nagpa, Nags, Naif1, Naip6, Nampt, Nanp, Nap1l4, Napa, Napg, Naprt, Napsa, Narf, Nars1, Nars2, Nasp, Nat1, Nat10, Nat2, Nat9,
Nav1, Nav2, Naxd, Naxe, Nbas, Nbeal2, Nbl1, Nbn, Nbr1, Ncald, Ncapd3, Ncapg, Ncapg2, Ncaph, Ncaph2, Ncbp1, Ncbp3, Ncdn, Nceh1, Ncf1, Ncf4, Nck1, Nck2, Nckap1, Nckap1l,
Nckipsd, Ncln, Ncoa1, Ncoa2, Ncoa3, Ncoa4, Ncoa5, Ncoa6, Ncoa7, Ncor2, Ncstn, Ndc1, Ndc80, Ndel1, Ndfip1, Ndfip2, Ndn, Ndor1, Ndrg2, Ndrg3, Ndrg4, Ndst1, Ndufa10, Ndufa12, Ndufa3-ps3,
Ndufab1, Ndufaf1, Ndufaf3, Ndufaf4, Ndufaf5, Ndufaf6, Ndufaf7, Ndufaf8, Ndufb4l4, Ndufc1, Ndufs1, Ndufs4, Ndufs5, Ndufs5-ps2, Nebl, Necap1, Necap2, Nectin1, Nectin2, Nectin3, Nedd1, Nedd4l, Nedd9, Nefl, Neil1,
Nek2, Nek4, Nek6, Nek7, Nek8, Nelfa, Nelfb, Nelfcd, Nelfe, Nemp2, Nenf, Neo1, Net1, Neu1, Neurl1, Neurl3, Neurl4, Nexn, Nf2, Nfam1, Nfat5, Nfatc1, Nfe2l1, Nfia, Nfib,
Nfic, Nfil3, Nfix, Nfkb1, Nfkb2, Nfkbib, Nfkbid, Nfkbie, Nfkbil1, Nfkbiz, Nfrkb, Nfu1, Nfx1, Nfya, Nfyb, Nfyc, Ngdn, Ngef, Ngly1, Ngrn, Nhej1, Nherf2, Nherf4, Nhlrc2, Nhlrc3,
Nhsl3, Niban1, Niban2, Nicn1, Nid1, Nif3l1, Nifk, Ninj1, Nip7, Nipa2, Nipal1, Nipal2, Nipal3, Nipsnap1, Nipsnap2, Nipsnap3b, Nisch, Nit1, Nit2, Nkain1, Nkapd1, Nkd1, Nkd2, Nkg7, Nkiras2,
Nktr, Nkx2-3, Nle1, Nlk, Nln, Nlrc3, Nlrc4, Nlrp1a, Nmd3, Nme1, Nme3, Nme4, Nme6, Nme7, Nmi, Nmnat1, Nmnat3, Nmral1, Nmt1, Nmt2, Nmu, Nnat, Nnt, Noa1, Nob1,
Noc2l, Noc3l, Noc4l, Noct, Nod1, Nol10, Nol12, Nol3, Nol4l, Nol6, Nol7, Nol9, Nolc1, Nom1, Nomo1, Nop14, Nop16, Nop2, Nop56, Nop58, Nop9, Nopchap1, Nos1ap, Nosip, Nostrin,
Notch1, Noxa1, Noxo1, Npas2, Npat, Npc1, Npc1l1, Npc2, Npdc1, Npepl1, Npepps, Npff, Nphp1, Nploc4, Npm3, Npr2, Nprl2, Nprl3, Nqo1, Nqo2, Nr1d1, Nr1d2, Nr1h2, Nr1h3, Nr1h4,
Nr1i2, Nr2c1, Nr2c2, Nr2c2ap, Nr2f2, Nr2f6, Nr3c1, Nr3c1-2, Nr3c2, Nr4a1, Nr5a2, Nrarp, Nras, Nrbf2, Nrbp1, Nrbp2, Nrdc, Nrde2, Nrep, Nrf1, Nrgn, Nrip1, Nrm, Nrp1, Nrp2,
Nrros, Nrxn2, Nsd1, Nsd2, Nsd3, Nsf, Nsfl1c, Nsg1, Nsg2, Nsl1, Nsmaf, Nsmce1, Nsmce2, Nsmce4a, Nsmf, Nsrp1, Nsun2, Nsun5, Nt5c, Nt5c2, Nt5c3a, Nt5c3b, Nt5dc1, Nt5dc2, Nt5e,
Ntaq1, Nthl1, Ntmt1, Ntn1, Ntng1, Ntng2, Ntpcr, Nts, Nuak1, Nuak2, Nub1, Nubp1, Nubp2, Nubpl, Nucb2, Nucks1, Nudcd1, Nudt1, Nudt12, Nudt13, Nudt14, Nudt16, Nudt16l1, Nudt18, Nudt2,
Nudt21, Nudt22, Nudt4, Nudt5, Nudt6, Nudt7, Nudt8, Nudt9, Nuf2, Nufip1, Nufip2, Nuggc, Numa1, Numb, Nup107, Nup133, Nup153, Nup155, Nup160, Nup188, Nup205, Nup210, Nup214, Nup35, Nup37,
Nup42, Nup43, Nup50, Nup54, Nup58, Nup62, Nup85, Nup88, Nup93, Nup98, Nus1, Nusap1, Nutf2, Nvl, Nxf1, Nxn, Nxpe1, Nxpe2, Nxpe5, Nxpe5l1, Nxpe5l3, Nxt1, Nxt2, Oaf, Oard1,
Oasl, Oasl2, Oaz2, Obi1, Ocel1, Ociad2, Ocln, Ocrl, Odf2, Odf2l, Odr4, Ofd1, Oga, Ogdh, Ogfod1, Ogfod2, Ogfod3, Ogfr, Ogfrl1, Ogt, Ola1, Olfm1, Olfml2b, Olfml3, Oma1,
Opa1, Opa3, Ophn1, Oplah, Optn, Orai1, Orai2, Orai3, Orc1, Orc2, Orc3, Orc4, Orc5, Orc6, Ormdl1, Ormdl2, Ormdl3, Os9, Osbp, Osbpl10, Osbpl11, Osbpl3, Osbpl5, Osbpl6, Osbpl7,
Osbpl8, Osbpl9, Oser1, Osgep, Osgepl1, Osgin1, Osr2, Ostf1, Ostm1, Otc, Otub1, Otud4, Otud5, Otud6b, Otud7b, Otulin, Otulinl, Ovol1, Ovol2, Oxa1l, Oxct1, Oxld1, Oxnad1, Oxsm, Oxsr1,
P2rx2, P2rx4, P2ry1, P2ry10, P3h3, P3h4, P4ha1, P4ha2, Pabir1, Pabpc4, Pacc1, Pacs1, Pacs2, Pacsin2, Padi2, Padi4, Paf1, Pafah1b1, Pafah1b3, Pafah2, Pagr1, Paics, Paip2, Paip2b, Pak1,
Pak1ip1, Pak4, Pald1, Palm, Pals1, Pals2, Pam, Pam16, Pan2, Pan3, Pank1, Pank2, Pank3, Pank4, Panx1, Paox, Papola, Papolg, Papss1, Papss2, Paqr4, Paqr6, Paqr7, Paqr8, Pard3,
Pard3b, Pard6b, Parg, Parl, Parm1, Parn, Parp1, Parp10, Parp12, Parp14, Parp2, Parp3, Parp6, Parp8, Parp9, Pars2, Parva, Patj, Patl1, Patz1, Pawr, Pax5, Paxbp1, Paxip1, Paxx,
Pbdc1, Pbk, Pbld1, Pbrm1, Pbx1, Pbx2, Pbx3, Pbxip1, Pc, Pcbd1, Pcbd2, Pcbp3, Pcbp4, Pccb, Pcdhgc3, Pced1a, Pced1b, Pcf11, Pcgf2, Pcgf3, Pcgf5, Pcgf6, Pcid2, Pcif1, Pck1,
Pck2, Pclaf, Pcm1, Pcmt1, Pcmtd1, Pcmtd2, Pcnp, Pcnt, Pcnx1, Pcnx3, Pcolce, Pcp4l1, Pcsk6, Pcsk7, Pcsk9, Pctp, Pcyox1, Pcyox1l, Pcyt1a, Pcyt2, Pdcd10, Pdcd11, Pdcd2, Pdcd2l, Pdcd4,
Pdcd6, Pdcd6ip, Pdcd7, Pdcl, Pdcl3, Pde2a, Pde3a, Pde3b, Pde4b, Pde4c-2, Pde4d, Pde4dip, Pde5a, Pde6d, Pde6h, Pde7a, Pde8a, Pde9a, Pdf, Pdgfa, Pdgfc, Pdgfra, Pdgfrb, Pdha1, Pdha1l1,
Pdhb, Pdhx, Pdia4, Pdia5, Pdik1l, Pdk1, Pdk2, Pdk3, Pdlim2, Pdlim3, Pdlim4, Pdlim5, Pdlim7, Pdp1, Pdp2, Pdpk1, Pdpn, Pdpr, Pdrg1, Pds5a, Pds5b, Pdss1, Pdss2, Pdxdc1, Pdxk,
Pdzd11, Pdzd8, Pdzk1, Pdzk1ip1, Pea15, Peak1, Pef1, Peli1, Pelp1, Penk, Per1, Per2, Per3, Pes1, Pet100, Pex1, Pex10, Pex11a, Pex11b, Pex11g, Pex14, Pex16, Pex2, Pex26, Pex3,
Pex39, Pex6, Pex7, Pf4, Pfas, Pfdn1, Pfdn2, Pfdn4, Pfdn6, Pfkfb2, Pfkfb3, Pfkfb4, Pfkl, Pfkp, Pgam5, Pgap2, Pgap3, Pgap4, Pgap6, Pgcka1, Pgghg, Pggt1b, Pgls, Pgm1, Pgm2,
Pgm3, Pgm5, Pgp, Pgpep1, Pgrmc1, Pgrmc2, Pgs1, Phactr4, Phaf1, Phax, Phb1, Phc1, Phc2, Pheta1, Phf12, Phf13, Phf14, Phf19, Phf2, Phf20, Phf20l1, Phf20l1-2, Phf21a, Phf23, Phf3,
Phf5a, Phf7, Phf8, Phgdh, Phip, Phka1, Phkb, Phkg2, Phlda1, Phlda2, Phlda3, Phldb1, Phlpp1, Phlpp2, Phospho1, Phospho2, Phpt1, Phrf1, Phtf1, Phtf2, Phyh, Phyhd1, Pi4k2a, Pi4k2b, Pi4kb,
Pias1, Pias2, Pias3, Pias4, Pibf1, Picalm, Pick1, Piga, Pigc, Pigf, Pigh, Pigk, Pigl, Pign, Pigo, Pigp, Pigq, Pigs, Pigt, Pigu, Pigv, Pigw, Pigx, Pigy, Pih1d1,
Pik3ap1, Pik3c2a, Pik3c2b, Pik3c3, Pik3cb, Pik3cd, Pik3cg, Pik3ip1, Pik3r1, Pik3r2, Pik3r3, Pik3r4, Pik3r5, Pikfyve, Pim1, Pim2, Pim3, Pin1, Pink1, Pinx1, Pip4k2a, Pip4k2b, Pip4k2c, Pip4p1, Pip4p2,
Pip5k1a, Pip5k1b, Pip5k1c, Pir, Pisd, Pithd1, Pitpnb, Pitpnc1, Pitpnm1, Pitpnm2, Pitpnm3, Pitrm1, Pitx1, Pitx2, Piwil4, Pja1, Pja2, Pkd1, Pkd2, Pkdcc, Pkib, Pklr, Pkmyt1, Pkn1, Pkn2,
Pknox1, Pkp1, Pkp3, Pkp4, Pla2g10, Pla2g15, Pla2g2d, Pla2g4b, Pla2g4c, Pla2g6, Pla2g7, Plaa, Plaat5, Plagl2, Plat, Plau, Plaur, Plb1, Plbd1, Plbd2, Plcb3, Plcb4, Plcd1, Plcd3, Plce1,
Plch1, Plch2, Plcl2, Plcxd2, Pld1, Pld3, Pld4, Plec, Plek, Plek2, Plekha1, Plekha2, Plekha3, Plekha5, Plekha7, Plekha8, Plekhb1, Plekhb2, Plekhd1, Plekhf1, Plekhf2, Plekhg2, Plekhg3, Plekhg6, Plekhh1,
Plekhh3, Plekhj1, Plekhm1, Plekhm2, Plekhn1, Plekho1, Plekho2, Plg, Plgrkt, Plin2, Plin3, Plk1, Plk2, Plk3, Plk4, Plk5, Pllp, Pln, Plod1, Plod2, Plod3, Plpbp, Plpp1, Plpp2, Plpp3,
Plpp5, Plpp6, Plrg1, Pls3, Plscr1, Plscr3, Plscr4, Pltp, Plvap, Plxdc2, Plxna1, Plxnb2, Plxnc1, Plxnd1, Pm20d1, Pmaip1, Pmepa1, Pmf1, Pml, Pmm1, Pmm2, Pmpca, Pmpcb, Pms1, Pms2,
Pmvk, Pnisr, Pnkd, Pnkp, Pnn, Pno1, Pnpla6, Pnpla7, Pnpla8, Pnpo, Pnpt1, Pnrc1, Pnrc2, Poc1a, Poc1b, Poc5, Podxl, Pof1b, Pofut1, Pofut2, Pogk, Poglut1, Poglut2, Poglut3, Pola1,
Pola2, Polb, Pold1, Pold2, Pold3, Pold4, Poldip2, Poldip3, Pole, Pole2, Pole4, Polg, Polg2, Polh, Poll, Polm, Polr1a, Polr1b, Polr1c, Polr1d, Polr1e, Polr1f, Polr1g, Polr1h, Polr2a,
Polr2b, Polr2c, Polr2d, Polr2f, Polr2g, Polr2j, Polr2k, Polr3a, Polr3b, Polr3c, Polr3d, Polr3e, Polr3f, Polr3g, Polr3gl, Polr3h, Polr3k, Polrmt, Pom121, Pomgnt1, Pomk, Pomt1, Pomt2, Pon2, Pon3,
Pop4, Pop5, Pop7, Por, Porcn, Postn, Pot1, Pou2f1, Ppa2, Ppan, Ppard, Pparg, Ppargc1b, Ppat, Ppcs, Ppfia1, Ppfibp1, Ppfibp2, Pphln1, Ppic, Ppid, Ppie, Ppif, Ppig, Ppih,
Ppil1, Ppil2, Ppil3, Ppil4, Ppip5k2, Ppm1a, Ppm1b, Ppm1d, Ppm1f, Ppm1g, Ppm1h, Ppm1k, Ppm1l, Ppme1, Ppox, Ppp1r11, Ppp1r12a, Ppp1r13b, Ppp1r14a, Ppp1r15a, Ppp1r15b, Ppp1r16a, Ppp1r16b, Ppp1r18, Ppp1r1a,
Ppp1r1b, Ppp1r2, Ppp1r21, Ppp1r26, Ppp1r36, Ppp1r37, Ppp1r3b, Ppp1r3c, Ppp1r7, Ppp2cb, Ppp2r1b, Ppp2r2a, Ppp2r2d, Ppp2r3a, Ppp2r3b, Ppp2r3c, Ppp2r5a, Ppp2r5b, Ppp2r5d, Ppp2r5e, Ppp3ca, Ppp3cc, Ppp3r1, Ppp4c, Ppp4r1,
Ppp4r2, Ppp4r3a, Ppp4r3b, Ppp5c, Ppp6c, Ppp6r1, Ppp6r2, Ppp6r3, Pprc1, Ppt1, Ppt2, Pptc7, Ppwd1, Pqbp1, Pradc1, Prag1, Prap1, Prc1, Prcc, Prcp, Prdm2, Prdm4, Prdx3, Prdx4, Preb,
Prelid3b, Prelp, Prepl, Prex1, Prf1, Prickle3, Prim1, Prim2, Prkaa1, Prkaa2, Prkab1, Prkab2, Prkaca, Prkacb, Prkag2, Prkar1a, Prkar2a, Prkar2b, Prkca, Prkcb, Prkcd, Prkce, Prkch, Prkci, Prkcq,
Prkcz, Prkd2, Prkd3, Prkdc, Prkg2, Prkra, Prkrip1, Prm1, Prmt1, Prmt2, Prmt2ip, Prmt3, Prmt5, Prmt7, Prmt9, Prnp, Procr, Prodh1, Prorp, Prorsd1, Pros1, Proser1, Proser2, Proser3, Prpf18,
Prpf19, Prpf3, Prpf38a, Prpf38b, Prpf39, Prpf4, Prpf40a, Prpf4b, Prpf8, Prps2, Prpsap1, Prpsap2, Prr11, Prr14l, Prr15, Prr3, Prr5, Prr5l, Prrc1, Prrc2a, Prrc2b, Prrg2, Prrg4, Prrt1, Prss23,
Prss30, Prss8, Prtfdc1, Prune1, Prune2, Prxl2a, Prxl2b, Psat1, Psd, Psd3, Psd4, Psen1, Psen2, Psip1, Pskh1, Psma3, Psmb6, Psmb6l1, Psmb8, Psmc1, Psmc2, Psmc3ip, Psmc5, Psmc6, Psmd1,
Psmd11, Psmd12, Psmd13, Psmd2, Psmd3, Psmd4, Psmd5, Psmd6, Psmd7, Psmd8, Psmd9, Psme3, Psme3ip1, Psmf1, Psmg1, Psmg2, Psmg3, Psmg4, Pspc1, Psph, Pstpip1, Pstpip2, Ptafr, Ptbp2, Ptbp3,
Ptcd1, Ptcd2, Ptcd3, Ptch1, Ptdss2, Pten, Pter, Ptger4, Ptges, Ptges2, Ptges3l, Ptgfrn, Ptgis, Ptgr2, Ptgr3, Ptgs1, Ptk2, Ptk2b, Ptk6, Ptmal5, Ptn, Ptov1, Ptp4a3, Ptpa, Ptpmt1,
Ptpn1, Ptpn11, Ptpn12, Ptpn18, Ptpn2, Ptpn22, Ptpn23, Ptpn3, Ptpn7, Ptpn9, Ptpra, Ptprd, Ptpre, Ptprf, Ptprg, Ptprj, Ptprk, Ptprn2, Ptpro, Ptprr, Ptprs, Ptrh1, Ptrh2, Ptrhd1, Pts,
Pttg1, Pttg1ip, Puf60, Pum1, Pum2, Pum3, Pura, Pus1, Pus3, Pus7, Pus7l, Pusl1, Pvr, Pwp1, Pwp2, Pwwp2a, Pwwp2b, Pwwp3a, Pxdc1, Pxk, Pxmp2, Pxmp4, Pxn, Pxylp1, Pycr1,
Pycr2, Pygb, Pygl, Pygm, Pygo2, Pyroxd1, Pyroxd2, Pyy, Pzp2, Q6TXE7_RAT, Qdpr, Qng1, Qpctl, Qrich1, Qrsl1, Qsox1, Qsox2, Qtman, Qtrt1, R3hcc1, R3hcc1l, R3hdm1, R3hdm2, Rab10, Rab11a,
Rab11fip2, Rab11fip3, Rab12, Rab13, Rab14, Rab15, Rab18, Rab19, Rab1b, Rab20, Rab21, Rab22a, Rab23, Rab27b, Rab28, Rab29, Rab2b, Rab30, Rab31, Rab32, Rab33b, Rab34, Rab35, Rab3a, Rab3b,
Rab3d, Rab3gap1, Rab3gap2, Rab3ip, Rab40c, Rab43, Rab4a, Rab4b, Rab5b, Rab5if, Rab6a, Rab8b, Rab9a, Rabac1, Rabep1, Rabep2, Rabepk, Rabgap1, Rabgap1l, Rabgef1, Rabggta, Rabggtb, Rabl3, Rabl6, Racgap1,
Rad1, Rad17, Rad18, Rad21, Rad23a, Rad23b, Rad50, Rad51, Rad51c, Rad51d, Rad52, Rad54l, Rad9a, Rae1, Raf1, Rai14, Rala, Ralb, Ralbp1, Ralgapa1, Ralgapa2, Ralgapb, Ralgds, Ralgps2, Ramac,
Ramp2, Ranbp10, Ranbp2, Ranbp3, Ranbp9, Rangap1, Rangrf, Rap1a, Rap1gap, Rap1gap2, Rap1gds1, Rap2b, Rap2c, Rapgef1, Rapgef2, Rapgef5, Rapgef6, Rapgefl1, Raph1, Rara, Rarg, Rarres1, Rarres2, Rars1, Rars2,
Rasa1, Rasa2, Rasa3, Rasa4, Rasal1, Rasal3, Rasd1, Rasd2, Rasef, Rasgef1b, Rasgrp1, Rasgrp2, Rasgrp3, Rasip1, Rassf1, Rassf2, Rassf3, Rassf4, Rassf5, Rassf6, Rassf7, Raver1, Rb1, Rb1cc1, Rbbp4,
Rbbp5, Rbbp6, Rbbp8, Rbbp9, Rbck1, Rbfox2, Rbks, Rbl1, Rbl2, Rbm10, Rbm14, Rbm15, Rbm15b, Rbm17, Rbm18, Rbm19, Rbm22, Rbm25l1, Rbm26, Rbm27, Rbm28, Rbm33, Rbm34, Rbm38, Rbm4,
Rbm42, Rbm43, Rbm45, Rbm47, Rbm48, Rbm5, Rbm6, Rbm7, Rbm8a, Rbms1, Rbms2, Rbmx, Rbmx2, Rbmxl1, Rbp1, Rbp2, Rbp4, Rbp7, Rbpj, Rbpms, Rbpms2, Rbsn, Rc3h2, Rcan1, Rcan3,
Rcbtb1, Rcbtb2, Rcc1, Rcc1l, Rcc2, Rce1, rCG_21066, rCG_21069, rCG_34378, rCG_61997, rCG_63270, Rchy1, Rcl1, Rcn1, Rcn2, Rcn3, Rcor1, Rcor1-2, Rcsd1, Rdh10, Rdh13, Rdh14, Rdm1, Rdx, Recql,
Recql5, Reep3, Reep4, Reep5, Reep6, Rela, Relb, Relch, Rell1, Relt, Rep15, Repin1, Rer1, Rere, Rerg, Resf1, Resp18, Rest, Retn, Retnlg, Retreg2, Retreg3, Rev1, Rev3l, Rex1bd,
Rexo1, Rexo2, Rexo4, Rexo5, Rfc1, Rfc2, Rfc3, Rfc4, Rfc5, Rfesd, Rffl, Rfk, Rflnb, Rfng, Rft1, Rftn1, Rfx1, Rfx5, Rfxank, Rgcc, RGD1311745, RGD1559575, RGD1560723, RGD1565478, Rgl1,
Rgl2, Rgma, Rgmb, Rgp1, Rgs1, Rgs10, Rgs12, Rgs13, Rgs14, Rgs16, Rgs18, Rgs19, Rgs2, Rgs3, Rgs4, Rgs7bp, Rhbdd2, Rhbdd3, Rhbdf1, Rhbdf2, Rhbdl2, Rhbg, Rheb, Rhno1, Rhob,
Rhobtb2, Rhobtb3, Rhod, Rhof, Rhoh, Rhoj, Rhoq, Rhot1, Rhot2, Rhpn2, Ribc1, Ric1, Ric8a, Ric8b, Rida, Rilp, Rilpl1, Rilpl2, Rin2, Rin3, Ring1, Rint1, Riok1, Riok2, Riok3,
Riox1, Riox2, Ripk1, Ripk2, Ripk3, Ripk4, Ripor1, Ripor2, Rit1, Rita1, Rlf, Rmc1, Rmdn1, Rmdn3, Rmi1, Rmi2, Rmnd1, Rmnd5a, Rmp24, Rmp64, Rn50_10_0699.2, Rn50_14_0846.1, Rn50_1_1359.1, Rn50_7_1164.1, Rn50_X_0714.1,
Rnase4, Rnaseh1, Rnaseh2a, Rnaseh2b, Rnaseh2c, Rnasel, Rnaset2, Rnd2, Rnd3, Rnf10, Rnf103, Rnf11, Rnf115, Rnf121, Rnf122, Rnf123, Rnf126, Rnf13, Rnf130, Rnf138, Rnf139, Rnf14, Rnf141, Rnf144a, Rnf144b
